Organism: Mus musculus
Source: Enrichr library MGI Mammalian Phenotype Level 4 2024
Set type: genes associated with a phenotype
Resource: http://www.informatics.jax.org/

Genes (53):
- Agtr2 (angiotensin II receptor, type 2)
- Ccr2 (C-C motif chemokine receptor 2)
- Mchr1 (melanin-concentrating hormone receptor 1)
- CCL18
- Nedd4l (neural precursor cell expressed, developmentally down-regulated gene 4-like)
- Col4a4 (collagen, type IV, alpha 4)
- Tgfb1 (transforming growth factor, beta 1)
- Gdf15 (growth differentiation factor 15)
- Slc14a2 (solute carrier family 14 (urea transporter), member 2)
- Synm (synemin, intermediate filament protein)
- Agtr1a (angiotensin II receptor, type 1a)
- Avp (arginine vasopressin)
- Umod (uromodulin)
- Ube2j1 (ubiquitin-conjugating enzyme E2J 1)
- Grn (granulin)
- Vamp8 (vesicle-associated membrane protein 8)
- INS
- Pparg (peroxisome proliferator activated receptor gamma)
- Dbnl (drebrin-like)
- Slc14a1 (solute carrier family 14 (urea transporter), member 1)
- Wnt10a (WNT family member 10A)
- Scube3 (signal peptide, CUB domain, EGF-like 3)
- Apoe (apolipoprotein E)
- Taok2 (TAO kinase 2)
- Vdr (vitamin D (1,25-dihydroxyvitamin D3) receptor)
- Slc24a3 (solute carrier family 24 (sodium/potassium/calcium exchanger), member 3)
- Alkal2 (ALK and LTK ligand 2)
- Slc16a10 (solute carrier family 16 (monocarboxylic acid transporters), member 10)
- Epm2a (epilepsy, progressive myoclonic epilepsy, type 2 gene alpha)
- Htr1b (5-hydroxytryptamine (serotonin) receptor 1B)
- Bscl2 (BSCL2 lipid droplet biogenesis associated, seipin)
- CCL13
- Mapt (microtubule-associated protein tau)
- Agpat2 (1-acylglycerol-3-phosphate O-acyltransferase 2)
- Ace (angiotensin I converting enzyme)
- Hif1an (hypoxia-inducible factor 1, alpha subunit inhibitor)
- Aprt (adenine phosphoribosyl transferase)
- Scd1 (stearoyl-Coenzyme A desaturase 1)
- Myo7a (myosin VIIA)
- Itpr3 (inositol 1,4,5-triphosphate receptor 3)
- Nr1h4 (nuclear receptor subfamily 1, group H, member 4)
- Npy2r (neuropeptide Y receptor Y2)
- Chrm3 (cholinergic receptor, muscarinic 3, cardiac)
- Mtss1 (MTSS I-BAR domain containing 1)
- Ccr5 (C-C motif chemokine receptor 5)
- Unc5c (unc-5 netrin receptor C)
- Cckbr (cholecystokinin B receptor)
- Drd2 (dopamine receptor D2)
- Adcy6 (adenylate cyclase 6)
- Agt (angiotensinogen)
- Gfra2 (glial cell line derived neurotrophic factor family receptor alpha 2)
- Slc5a2 (solute carrier family 5 (sodium/glucose cotransporter), member 2)
- Ctsa (cathepsin A)

Set: Increased Fluid Intake MP:0011941
